Phenotype: decreased length of long bones
Species: Rattus norvegicus
Database: Rat Genome Database, Mammalian Phenotype annotations
Description: reduced end-to-end length of the several elongated bones of the extremities
Identifier: MP:0004686
Synonyms: reduced length of long bones; short long bones
Parent terms: is a abnormal long bone morphology
Child terms with annotated genes: short tibia (1); short femur (2); short radius (1)

Genes whose perturbation gives this phenotype (1):
- Zbtb16 (zinc finger and BTB domain containing 16): PMID:27727328

Further genes annotated to more specific terms (2):
Cftr, Nppc
